# ROBUSTIC ACID

Organism: Homo sapiens
Source: Probes & Drugs

Targets (9):
- ALDH1A1 (aldehyde dehydrogenase 1 family member A1): biochemical pActivity 4.65
- CYP3A4 (cytochrome P450 family 3 subfamily A member 4): biochemical pActivity 5.2
- HSD17B10 (hydroxysteroid 17-beta dehydrogenase 10): biochemical pActivity 4.7
- KDM4E (lysine demethylase 4E): biochemical pActivity 4.6
- KMT2A (lysine methyltransferase 2A): biochemical pActivity 4.65
- MAPT (microtubule associated protein tau): biochemical pActivity 5.0
- MEN1 (menin 1): biochemical pActivity 4.65
- TP53 (tumor protein p53): biochemical pActivity 5.15
- USP2 (ubiquitin specific peptidase 2): biochemical pActivity 5.0
